SLC35F3 (Homo sapiens): relations recorded in curated interaction databases

SLC35F3 interacts with BRPF3 (BioGRID) [PMID 31753913]; CCAT1 (BioGRID) [PMID 34431227]; HNRNPH1 (BioGRID) [PMID 26760575].